phosphatidylinositol phosphate phosphatase activity
Gallus gallus, Gene Ontology annotations

Catalysis of the reaction: phosphatidylinositol phosphate(n) + H2O = phosphatidylinositol phosphate(n-1) + phosphate. This reaction is the removal of a phosphate group from a phosphatidylinositol phosphate.

Identifier: GO:0052866
Synonyms: phosphoinositide phosphatase activity
Parent terms: is a phosphatase activity
Child terms with annotated genes: phosphatidylinositol bisphosphate phosphatase activity (22); phosphatidylinositol trisphosphate phosphatase activity (12); phosphatidylinositol phosphate 5-phosphatase activity (14); phosphatidylinositol phosphate 4-phosphatase activity (6); phosphatidylinositol monophosphate phosphatase activity (12)
Aspect: molecular function
Evidence codes: IEA electronic annotation

Genes annotated directly: enables, IEA (5):
SYNJ1 MTMR1 PTEN MTMR7 MTMR2

Further genes annotated to more specific terms (24):
- FIG4 (FIG4 phosphoinositide 5-phosphatase)
- INPP4A (inositol polyphosphate-4-phosphatase type I A)
- INPP4B (inositol polyphosphate-4-phosphatase type II B)
- INPP5B (inositol polyphosphate-5-phosphatase B)
- INPP5D (inositol polyphosphate-5-phosphatase D)
- INPP5E (inositol polyphosphate-5-phosphatase E)
- INPP5F (inositol polyphosphate-5-phosphatase F)
- INPP5J (inositol polyphosphate-5-phosphatase J)
- INPP5K (inositol polyphosphate-5-phosphatase K)
- INPPL1A (inositol polyphosphate phosphatase like 1A)
- INPPL1B (inositol polyphosphate phosphatase like 1B)
- MTM1 (myotubularin 1)
- MTMR14 (myotubularin related protein 14)
- MTMR3 (myotubularin related protein 3)
- MTMR4 (myotubularin related protein 4)
- MTMR6 (myotubularin related protein 6)
- MTMR8 (myotubularin related protein 8)
- OCRL (OCRL, inositol polyphosphate-5-phosphatase)
- PIP4P1 (phosphatidylinositol-4,5-bisphosphate 4-phosphatase 1)
- PTPMT1 (protein tyrosine phosphatase, mitochondrial 1)
- PTPRQ (protein tyrosine phosphatase, receptor type Q)
- SACM1L (SAC1 like phosphatidylinositide phosphatase)
- SYNJ2 (synaptojanin 2)
- TMEM55A (transmembrane protein 55A)
